# ZDHHC6

Organism: Homo sapiens
Source: Enrichr library BioPlex 2017
Set type: proteins that physically interact with the named protein or belong to its complex
Resource: http://bioplex.hms.harvard.edu/

Genes (13):
ADAM33 C3AR1 ICOSLG KLRG2 LRRC32 PLVAP POMK SLC22A9 STS TSPAN2 TSPAN5 VSIG4 WBP1
